Triglyceride Catabolism R-HSA-163560
Homo sapiens, Enrichr library Reactome 2022

Set type: genes taking part in a curated pathway
Resource: https://reactome.org/download-data

Genes (23):
PRKCA FABP2 FABP12 PNPLA5 FABP4 FABP3 PNPLA4 FABP6 PPP1CC LIPE PPP1CB FABP9 PRKACG GPD2 PRKACB ABHD5 PLIN3 FABP1 PLIN1 FABP7 PPP1CA CAV1 MGLL
